Organism: Homo sapiens
Source: miEAA, NPInter precursor

microRNAs (3):
hsa-mir-24-1 hsa-mir-411 hsa-mir-29c

microRNA set: SC5D
